Organism: Homo sapiens
Source: ChEA3 tissue library, retina
Content: genes co-expressed with the factor in samples of this tissue

Co-expressed genes (300):
BOK, MICALL1, ADAMTS5, ATP13A3, SNX33, AC234582.1, CEACAMP6, KRT80, CRIM1, SH3RF2, FGF2, CEACAMP9, CYTH3, CYSRT1, CEACAMP11, HSPG2, GNPTAB, TMEM217, RP11-345I18.1, OXTR, MATN2, C10orf62, LRATD2, C6orf132, CEACAMP7,
PHLDB2, DOCK5, FZD1, VGLL3, AC003958.1, KRT41P, CEACAMP8, NEK6, DRAM1, LRP1, TGFB2, RP11-640B6.1, RPL13AP20, RP11-170N16.2, SLC47A1P1, PDGFC, KRT33B, PPP1R13L, JPH2, RP11-681H10.1, BMPER, CDC42EP1, FRG1JP, KRASP1, INSYN2B,
C22orf23, NDST1, SMAD6, PGM5, EXT1, RARRES2, SLIT3, CATSPER1, ARSI, RPL5P13, GNG12, GPRC5A, RFLNB, AHDC1, GLIS2, INPP4B, SOD2P1, CTSH, BMP1, LA16C-2F2.5, LONRF2P1, AC008173.1, NAV2, WWC2, PTGIS,
SHB, ANXA3, ZMAT3, PPP1R3G, MEMO1P4, PPME1, GLRB, PAWR, PSG10P, PGM5P4, SPEG, GPC1, MYH9, LGALS2, LATS2, KRT86, CLDN24, PHLDB1, KRT36, ANTXR1, CYP24A1, RIC1, ARAP2, SYTL5, AC018755.16,
SPECC1, C1orf198, GASK1B, PSG4, AGRN, GATA6, FAM53A, PABPC1, KRT37, SLC75A1, AJUBA, RAP1AP, IDUA, BCL9L, C19orf67, FOXQ1, SGMS2, NACC2, GALNT12, KRT34, CCDC9B, TNS3, DIO2, LSM3P4, SRC,
DMRTA1, HS3ST3A1, FSTL3, LIMCH1, DACT1, PIEZO1, HSPB2-C11orf52, FBXO32, CEACAMP4, MGAT4B, ACTN4, PLEKHA2, CEP295NL, ELOCP31, RNPEPL1, ALDH1B1, NHSL3, COL8A1, TGFBRAP1, INF2, ANKRD2, RP11-115P21.1, DIPK2A, OR2A13P, GIT1,
RP11-494K3.2, PLXNB2, SLC26A1, FLRT2, HSPB1, ASCC3, NT5DC2, NUDT18, BCAR1, FOSL2, DAG1, KRT31, KRT87P, PKP2, AC012501.3, RRAS2, LOX, LRP10, PAM, RNF217, AMTN, SSH1, PLOD2, ARHGAP23, AMOTL2,
ARHGAP17, ATG2A, PARP4, ADAM12, PLCD3, GBGT1, RPS26, MBOAT7, GLIS3, VGLL2, CTD-2104P17.1, PLEC, PHRF1, CTF2P, IER5L, CACYBPP3, EZR, AP5B1, PYROXD1, TUFT1, SLC35C1, TRIM5, MTA1, RP4-663N10.3, TMEM252,
CLSTN2, ABL1, RNF144B, RAB32, PROS1, PKN1, ZNF444P1, CNN3, ANO7, PLCB4, SH3BP5L, IRS2, GIPC1, RNF224, FBXO46, SEPTIN9, OR10Y1P, DEPDC7, SKI, COL4A4, RP11-190A12.7, DCBLD2, KIF1C, ABCC1, PNPO,
MAL2, TBC1D2B, RNPEP, DAPK3, ELF4, NR2F2, EVC, ASB6, AC004231.7, NPPB, MMP15, ALDH1A3, ADAM9, MOSPD1, RAVER1, RIN3, SCAF1, RP4-744I24.4, NAGS, ACOX3, AGAP3, FZD2, AC093616.4, PLEKHG3, SYDE1,
FOLR3, TRIP6, INPPL1, TIMP2, NINJ1, FSTL1, ARID5B, LAMB2, FLNC, VSIR, RPS12P5, RPL35AP33, CAP2, SLC41A2, TLCD3A, EFEMP2, CDV3, CCDC80, ITGB5, PDXK, MET, SLITRK4, SLC12A4, PXDC1, FAT1,
TBC1D9B, INTS1, PABPC4, ADAMTS12, FHL3, MED15, PLPP4, LETM1, ABHD12, CRTAP, CCDC120, PXDN, TEAD1, NPBWR1, ZNF628, MORF4L2P1, TES, RHOJ, TRAM1, KRT7, LTBP2, ACTN1, SUSD5, DOCK2, SEMA3C

Transcription factor: SCX (scleraxis bHLH transcription factor)
